Organism: Homo sapiens
Source: DGIdb

Targets (5):
- BAZ2B (bromodomain adjacent to zinc finger domain 2B): DTC
- KDM4A (lysine demethylase 4A): DTC
- MTOR (mechanistic target of rapamycin kinase): DTC
- SMAD3 (SMAD family member 3): DTC
- TP53 (tumor protein p53): DTC

Compound: SJ000089001
